phagosome maturation (GO:0090382)
Caenorhabditis elegans, WormEnrichr library GO Biological Process AutoRIF

Set type: genes linked to the term through PubMed papers that mention both

Genes (40):
rab-5, snx-6, atg-2, rab-7, snap-29, vps-34, lmp-1, ain-1, dyn-1, epg-3, epg-5, arf-6, rme-4, flcn-1, atg-18, ced-1, mtm-3, mtm-1, ced-6, epg-2, rab-35, tbc-10, lgg-1, vps-41, snx-1,
piki-1, vps-39, cpl-1, lgg-2, rab-14, ced-10, tbc-2, ced-2, unc-108, lst-4, ogt-1, bec-1, epg-6, ced-5, arl-8
